Organism: Homo sapiens
Source: DSigDB
Evidence: text mining of abstracts

Genes named with it (2):
- PLA2G1B (phospholipase A2 group IB): PMID 23402840, 24035779, 23575160, 24061112, 24061112, 24751366
- PLA2G4A (phospholipase A2 group IVA): PMID 23402840, 23577231, 24061112, 24751366, 23727490

Compound: Crotoxin A
